Organism: Canis lupus familiaris
Source: Gene Ontology annotations
Aspect: biological process
Evidence codes: IEA electronic annotation

Genes annotated directly (2):
- APOH (apolipoprotein H): involved in, IEA
- MIF (macrophage migration inhibitory factor): involved in, IEA

Further genes annotated to more specific terms (1):
SELENOS

GO term: negative regulation of myeloid cell apoptotic process
Any process that stops, prevents, or reduces the frequency, rate, or extent of a myeloid cell apoptotic process.
Identifier: GO:0033033
Synonyms: down regulation of myeloid cell apoptosis; down-regulation of myeloid cell apoptosis; downregulation of myeloid cell apoptosis
Parent terms: is a regulation of myeloid cell apoptotic process; is a negative regulation of apoptotic process
Regulates: negatively regulates myeloid cell apoptotic process
Child terms with annotated genes: negative regulation of macrophage apoptotic process (1)
